# CP-7

Organism: Homo sapiens
Source: Probes & Drugs

Targets (5):
- CCND3 (cyclin D3): biochemical pActivity 7.3
- CRBN (cereblon): cellular pActivity 5.66
- CDK4 (cyclin dependent kinase 4): biochemical pActivity 7.7
- CCND1 (cyclin D1): biochemical pActivity 7.7
- CDK6 (cyclin dependent kinase 6): biochemical pActivity 7.3
